# 2-METHOXYESTRADIOL

Organism: Homo sapiens
Source: Harmonizome dataset DGIdb Drug Targets 2026
Set type: drug
Association: protein-drug associations by data aggregation and curation
Measurement: association by data aggregation

Genes (11):
- ATF2 (activating transcription factor 2)
- GPER1 (G protein-coupled estrogen receptor 1)
- CCN2 (cellular communication network factor 2)
- MAPK8 (mitogen-activated protein kinase 8)
- MAPK14 (mitogen-activated protein kinase 14)
- PTEN (phosphatase and tensin homolog)
- HIF1A (hypoxia inducible factor 1 subunit alpha)
- GLP1R (glucagon like peptide 1 receptor)
- GMNN (geminin DNA replication inhibitor)
- NFE2L2 (NFE2 like bZIP transcription factor 2)
- EHMT2 (euchromatic histone lysine methyltransferase 2)

Link: https://dgidb.org/results?searchType=drug&searchTerms=2-METHOXYESTRADIOL
